# positive regulation of response to drug

Organism: Mus musculus
Source: Gene Ontology annotations
Aspect: biological process
Evidence codes: ISO sequence orthology

Any process that activates or increases the frequency, rate or extent of response to drug.

Genes annotated directly (1):
- Ptpn5 (protein tyrosine phosphatase, non-receptor type 5): involved in, ISO

Further genes annotated to more specific terms (1):
Sufu

Identifier: GO:2001025
Parent terms: is a positive regulation of response to stimulus; is a regulation of response to drug
Regulates: positively regulates response to xenobiotic stimulus
Child terms with annotated genes: positive regulation of cellular response to drug (1)
